Organism: Mus musculus
Source: Enrichr library CellMarker 2024
Set type: marker genes of a cell type
Resource: http://bio-bigdata.hrbmu.edu.cn/CellMarker/

Genes (178):
Csnk1a1, Hmgcr, Ptbp2, Gpbp1, Phykpl, Enpep, Lamb1, Srsf3, Sparcl1, Icam1, Dock1, Postn, Lysmd2, Gpm6b, Slc5a3, Cyp4b1, Epas1, Sgpl1, Ddx3x, Col6a2, Azin1, Rps27a, Nrep, Plin2, Col5a2,
Fosb, Gucy1b1, Zfp36, Tmem47, Ppp3ca, Col4a2, Usp9x, Sertad1, Map4k4, Dclk1, Stx3, Slc31a1, Tnfaip3, Auts2, Col6a3, Sdc1, Jazf1, Angptl2, Atp6v1b2, Lcp1, Csad, Gria3, Palld, Frmd4b, Pde3a,
Mme, Thbs1, Arid5a, Hmcn1, Dnajb4, Angptl4, Myo1b, Pi4k2a, Tpm3, Tcf7l2, Enah, Slc38a2, Rnf144a, Ier5, Eri3, Tbx3, Aoc3, H3-3B, Irs2, Srgap3, Fbln7, Itm2a, Cyth3, Emb, Fabp4,
Cald1, Fgf10, Cfap20, Gucy1a1, Usp3, Extl3, Ptprs, Thsd1, Eif1ax, Fnip1, Top1, Btg1, Itih5, Col4a1, Adamts12, Trib1, Egfr, Irf1, Zfand5, Btg2, Noct, Ptpn12, Peg3, Col6a1, Bmper,
Sec24a, Cxcl1, Col3a1, Med13, Gpc1, Egr1, Tbc1d15, Ggt5, Atf3, Lpin1, Plekha6, Sema5a, Sgcg, Ddit3, TCN1, Gnl3, Lamc3, Hspg2, Heph, Ldha, Col5a3, Alx4, Cacna2d1, Sde2, Mgst1,
Nup98, Slit2, Klf6, Anxa5, Rapgef6, Gadd45b, Ifrd1, Calu, Sh3pxd2a, Pcsk5, Slc35a3, Pparg, Sat1, Sfpq, Cdh11, Prkcb, Sgk1, Egr2, Pear1, Igbp1, Frem1, Pros1, Ccl2, Hes1, Smc4,
Col15a1, Nfkbia, Col18a1, Cox16, Fscn1, Mafb, Tanc1, Arhgap17, Enpp2, Mdk, Homer1, Spry4, Ermp1, Ror2, Ror1, Tnfaip6, Trabd2b, Nop58, Nfat5, Idh1, Eprs1, Casp4, Ivns1abp, Cd63, Chd1, Ubb,
Dpysl3, Tob2

Gene list: Schwalie Et al.Nature.P2 Adipose Tissue Mouse
